Set: Visceral steatosis
Species: Homo sapiens
Database: Enrichr library Rare Diseases GeneRIF ARCHS4 Predictions
Set type: genes associated with a disease
Resource: https://www.ncbi.nlm.nih.gov/gene/about-generif

Genes (200):
PC, UGT1A4, NR1I2, HGD, SPSB1, C3, APOC1, ARG1, ACSM5, PLG, ITIH2, TMBIM1, LRP10, C4B, HPD, CPB2, CHMP4B, MLXIPL, APOC3, MTARC2, RETSAT, ALDH2, ITIH4, UGT2B7, CYP4F2,
HPN, LRP5, ACADVL, RXRA, SERPING1, ALB, TDO2, CYP2C18, SDF4, MBL2, SURF4, PRODH2, KHK, PXDC1, MOGS, SERPINA4, NUCB1, ANG, CREB3L3, CYP4F12, GJB1, F5, SLC38A3, NDST1, ADH1B,
TPCN1, C1RL, MAOB, FCGRT, TMEM127, TNS3, SERPINA11, ASGR1, TM4SF5, BOK, AADAC, HNF4A, C4A, BAAT, UGT2B10, HPR, C5, ORM1, A2M, A1CF, SLCO1B1, ALDH4A1, TST, HSD17B6, OAF,
C8B, RP4-608O15.3, F2, MGAT1, ITIH3, NAGLU, SERPINA1, GRINA, CFI, PCK2, POR, ACOX2, INF2, TMEM63B, SERPINC1, LRP1, CYP2C9, OTC, APOC2, GPT, ITIH1, ASGR2, EPHX1, AGPAT2, SLC22A7,
SELENOP, SEC16B, APOA5, PCK1, ANGPTL3, ENTPD5, UGT2B4, SLC28A1, CFB, SLC2A2, PAH, BHMT2, PROC, MYO1C, MST1, CES2, AFM, CYP2D6, LDHD, GLUD1, CYP27A1, TJP2, H6PD, ARHGEF10L, SAA4,
ASL, C6, MAT1A, TMT1A, CERS2, TMEM37, AMBP, C1orf115, APOC4-APOC2, ACSL1, INHBC, ATRN, MGAT4B, HP, CES1, GLYCTK, MST1P2, VTN, SEMA4G, HNMT, MAPKAPK2, FGA, TF, SERPINF1, P4HB,
G6PC1, C4BPA, SERPINA7, FTCD, RP5-966M1.6, OGFR, AOX1, KHNYN, C1S, AGT, NFE2L1, HAO1, GAA, DPYS, HPX, AKR1C4, ACSS2, ADH6, ABCG8, F13B, KNG1, FGL1, PCYT2, SLC12A4, FGB,
NR1H4, AGXT, FGG, SERPIND1, F11, FURIN, C2, SLC39A14, SLC39A7, CFH, ANPEP, SERPINF2, LAMP1, TGOLN2, IL13RA1, ABCD1, SLC22A1, RBP4, ACAA1, LASP1, RRBP1, F7, ORM2, C8A, APOH
